Organism: Homo sapiens
Source: DIANA-TarBase v9 (part 2 of 2)

Targets supported by Microarrays, continued:
FBXO43, RGS4, KAT2B, LGR5, ARL10, KCNJ6, SYNGR3, MOB1B, EID3, TUBA1B, CCDC85B, ENSG00000249967, GBP3, TRARG1, METRNL, GAS7, FXYD2, LRRN4, ZNF530, TM4SF20, NKX1-1, UCP2, ITPRIPL2, DLEU7, ALDH2,
FRA10AC1, GDNF, DBF4, ACSL5, DNER, SORT1, CENPC, ZBED10P, RGS14, INVS, TUBB3, CFAP210, BRCA2, UBE2K, CEP55, PSMB3, MCTP1, HMGN2, INTS2, LILRB5, H3C7, KLF5, BDNF, AZGP1, SLC15A4,
SUV39H1, NCBP2, TAS2R13, LRRD1, IFITM2, CAVIN3, CPB2, CLCA4, COL6A6, RFXAP, SGO1, MYH10, NAP1L5, HSPB1, C19orf33, MCM4, PATE2, TUBA1C, H4C4, STUB1, CLSPN-AS1, MYO16, HMGN3, HEY2, ROPN1L,
NCKAP5, HELLS, MELTF, H2AC14, NHP2, DDX39A, SPRING1, H2BC17, KCNAB1, KIF11, ZNF614, NEB, TMEM107, CHGB, CDCA5, DCDC2, CNOT11, B3GLCT, TLE4, CRMP1, TCAIM, PARP2, CIRBP, KLHL1, RTL8C,
CASQ2, H1-10, KCNRG, FGL2, SNRPN, CLSPN, NPTX1, BOK, NR2E1, CAPZA3, TTK, RENBP, GPR183, TRMT2B, CETN1, UACA, ANGPTL1, COCH, CENPI, EMP1, H4C5, NAB1, XXYLT1, PTX3, SCG5,
INTS8, RFX3, ERCC1, PLK1, VPS13D, TAF15, NDC80, DTL, CLDN5, METTL21C, DCUN1D5, SACK1D, RMI1, MOB1A, GPR18, NRSN1, EFEMP2, LRRC34, CTSK, CRTAP, CDH5, CENPA, PLIN3, ORC6, BACH1,
CENPE, RNF14, TOB1, TRPC5, OTULIN, RND1, RASA1, WIPF3, PROS1, C18orf54, THEM4, H2AZ2, RNF144B, MKI67, STK3, FAM89A, COLEC12, NMNAT2, KIF15, GOLPH3L, PHF14, CCDC17, TMEM135, SOCS2, KCNJ5-AS1,
CCL17, H2AX, BRIP1, CPM, CAPZA2, KNSTRN, ZNF580, H2AC16, PTGS2, GTF2A1, KAAG1, CKMT2, RAB8A, GON7, RASSF6, SKA3, MRPL21, NR1I3, BPIFB3, MUC6, FAM110C, KIF2C, LRRTM2, NFATC2, RUVBL2,
PLA2G5, HOXB5, PDPK1, FGFBP1, LRRFIP2, AURKB, FAM9B, HAUS6, EDIL3, FKBP10, NIM1K, ITGB8, RHOBTB1, LRRC40, BOC, TNNI1, PRXL2B, UNC13C, ACADM, TBC1D2, H2AC4, HMGB3, HTR2B, H1-4, CDY2B,
SMCHD1, ANP32D, PRSS23, SLC16A1, VPS13C, KNTC1, JAK1, IGF2BP2-AS1, DLST, SNRPB, CENPK, ORMDL2, ARHGAP5, SAXO2, SYNC, MUC13, CCDC71, GINS1, ADRB2, PTTG1, CLNS1A, PFDN6, ST13, SERTAD4, CRLF3,
TMSB4X, SPC25, ECSCR, ZNF552, SMIM10, DACT2, SPTLC3, SOX11, GUCY1A2, TTLL5, ZRANB2, BRI3BP, BPGM, SPDL1, TMEM218, CCDC34, YPEL1, MRPL28, LRP5, CIMAP2, ADAMTS4, CKS1B, STAU2, ACRV1, NOSTRIN,
DLGAP5, KIF14, CTSZ, SHISA9, HTRA4, SH3BGRL, MN1, SLC35F4, RAB6B, SLC22A14, CKS2, NEIL3, ERVFRD-1, ELOB, GPR83, TUBG1, GPX1, DENND1A, DHFR, NCK2, TNFAIP6, UBE2S

Targets supported by Microarrays, PAR-CLIP (57):
RBM24, SAMD12, HNRNPA0, SRSF4, ELOVL6, C6orf120, GPD2, IQGAP3, TYW1, HIF1A, MARCKS, HJURP, HACD3, CKAP2, NCAPG2, LGALS1, ITM2C, CDK1, SNRK, MYOF, CDC25C, PSMD3, GSTP1, CCNF, PKIA,
CCN3, TAGLN, CFL1, FRYL, KANSL1, EPB41L1, GFOD1, APP, TALDO1, FANCG, ERCC6L, PYGO1, SLC39A11, FOXM1, H1-5, PEBP1, CYRIB, TMEM263, ABHD10, TENT5A, PLPP3, UBE2W, SYNE2, BCL2L1, ZWINT,
FAM53C, DENND1B, ECHS1, SLK, EYA4, PRR11, PRKAA1

Targets supported by Microarrays, PAR-CLIP, RNA-Seq (48):
ABITRAM, AK2, BLOC1S6, CALM3, CASP9, CBFB, CLP1, CNOT6, COX7B, CPA4, CXADR, DCPH1, DDAH1, FKBP9, FNBP1, GPAM, GPRC5A, HMOX1, HTR1D, IL6, LAMA1, LCOR, LDLR, LMNB2, MAD2L2,
MAP7, MARCKSL1, MTDH, NEDD8, PCTP, PEA15, PLAGL1, PPIF, RAB34, RGS2, RND3, SAR1A, SCRIB, SETD7, SLC25A1, SPG21, SS18, STRN4, SZRD1, TMEM158, TRAPPC4, VPS4B, WBP1L

Targets supported by Microarrays, PAR-CLIP, qCLASH (4):
- CCDC6 (coiled-coil domain containing 6)
- TUBB4B (tubulin beta 4B class IVb)
- PLEC (plectin)
- SPTLC2 (serine palmitoyltransferase long chain base subunit 2)

Targets supported by Microarrays, RNA-Seq (75):
AKR1B1, AKR7A2, ASPH, B4GALT1, BAG2, BMP2, CCDC50, CCNYL1, CDKN1C, CLPP, CMTM6, CNNM2, COX14, CTPS2, CTR9, DAZAP2, DNAJC12, DSC2, DYNLT1, ECE1, FLVCR2, FZD6, G6PC3, GCC2, GCH1,
GDA, GLRX, GLRX5, GLTP, GPN1, GRIN2D, GTF2A2, H2BC4, H2BC9, HOGA1, KCTD10, KYNU, LSM14A, MDK, MID2, MOB3B, MRPL12, MYPN, NME4, PDK1, PIK3C2B, PIK3CD, PIR, PLAC8, PLEKHA7,
POGLUT1, PROSER2, RAB20, RBBP5, ROCK2, RPF1, SFXN2, SGK1, SLC38A6, SLC39A7, SNX30, SPTY2D1, SUMF1, TCIM, TENT5B, TIFA, TIMP3, TM4SF1, TOMM40L, TSPAN13, TSPAN6, UBE2E2, UBE2N, VBP1, ZNHIT1

Targets supported by Microarrays, RNA-Seq, qCLASH (2):
ALDH4A1, NEK2

Targets supported by PAR-CLIP (1579):
AARS1, ABCA2, ABCF1, ABHD2, ABI1, AC253536.7, ACE, ACIN1, ACSL1, ACTMAP, ACTR2, ACTR3, ACVR2B, ADAM10, ADAM15, ADAM2, ADAM8, ADAMTS10, ADAMTS20, ADCY1, ADGRA3, ADGRL1, ADNP, ADNP2, ADO,
AGBL3, AGFG1, AGO1, AGO3, AGPAT1, AGPAT5, AHCTF1, AHDC1, AHI1, AHNAK, AHSA1, AIP, AKAP10, AKAP13, AKAP8, AKR1A1, AL035425.2, ALAD, ALAS1, ALCAM, ALDH3A2, ALDH9A1, ALG2, ALOX5, AMBRA1,
AMD1, AMOTL1, ANAPC11, ANAPC5, ANKHD1-EIF4EBP3, ANKRD10, ANKRD11, ANKRD33B, ANKRD49, ANKS6, ANO1, ANP32A, ANP32E, ANXA4, ANXA5, ANXA7, AOC2, AOC3, AP1B1, AP2A2, AP2B1, AP3B1, AP3D1, AP3S2, AP4M1,
AP5B1, API5, APLP2, APOH, AR, ARAP2, ARAP3, ARCN1, AREL1, ARFGAP1, ARFGEF3, ARHGAP1, ARHGAP32, ARHGAP6, ARHGDIA, ARHGEF12, ARHGEF17, ARHGEF2, ARHGEF37, ARHGEF7, ARID2, ARIH1, ARMC1, ARMC10, ARPC4,
ARRDC3, ARRDC4, ASAP2, ASB3, ASB7, ASNS, ATF4, ATF6, ATG12, ATG13, ATG9A, ATMIN, ATN1, ATP13A3, ATP5F1B, ATP5MC3, ATP8A2, ATP8B2, ATP9A, ATPAF1, ATXN1L, ATXN7L3B, AXL, BACC1, BACE2,
BAG4, BAHD1, BANF1, BBC3, BBX, BCAM, BCAT1, BCL11A, BCL2, BCL2L11, BCL2L12, BCL7B, BCL7C, BCL9L, BCLAF1, BHLHE22, BICC1, BICD1, BLOC1S2, BLTP3A, BMAL1, BORA, BPNT2, BPTF, BRAF,
BRD2, BRD3, BRD9, BRF2, BRPF1, BRPF3, BRWD1, BTBD10, BTBD7, BUD31, C11orf58, C17orf47, C19orf47, C1orf174, C1orf210, C1orf52, C5orf24, C6orf132, C6orf136, C6orf47, C6orf89, CACHD1, CACNG2, CALM1, CALM2,
CALR, CALU, CAMKK2, CAMSAP3, CAPN1, CAPN15, CAPZB, CARD11, CARS1, CASK, CASP7, CASP8AP2, CAST, CAV2, CBL, CBLN2, CBX3, CBX6, CCAR1, CCDC124, CCDC186, CCDC97, CCNB1, CCND1, CCND2,
CCND3, CCNE2, CCSAP, CCT3, CCT5, CD2BP2, CD44, CD69, CD81, CDA, CDC16, CDC20, CDC25A, CDC37, CDC42BPB, CDC5L, CDCP1, CDH1, CDH15, CDH2, CDK12, CDK13, CDK16, CDK18, CDK7,
CDK8, CDK9, CDKN1B, CDKN2AIP, CDR2, CDS1, CDT1, CDYL, CELF1, CEMIP2, CENPM, CENPO, CENPU, CEP120, CEP170B, CEP95, CERS6, CERT1, CGAS, CHCHD10, CHCHD5, CHD1L, CHD2, CHD4, CHFR,
CHIC1, CHMP4B, CHST3, CHST7, CIAO1, CIAO2A, CIC, CILK1, CIPC, CISD1, CIZ1, CKAP5, CKB, CLASP1, CLCF1, CLCN6, CLDN12, CLIC1, CLK3, CLMN, CLN8, CLPTM1, CLSTN1, CLUH, CNBP,
CNDP2, CNNM3, CNNM4, CNOT12, CNOT3, COG8, COL4A2, COL6A1, COLGALT1, COMMD2, COMMD6, COMT, COP1, COPS7B, COPZ1, CORO1B, COX10, COX15, COX7C, CPSF1, CPSF6, CPT1A, CR2, CRAMP1, CREBZF,
CRK, CRTC2, CRTC3, CSE1L, CSNK1A1, CSNK1D, CSNK2A1, CSTPP1, CTBP1, CTBS, CTNNA1, CTNNB1, CTNND1, CTTNBP2, CUL4B, CUX1, CWC15, CXCL5, CXCR4, CYFIP1, DAB2, DAB2IP, DAD1, DAPP1, DARS2,
DAXX, DBN1, DCAF16, DCAF7, DCAF8, DCP1A, DCUN1D1, DCUN1D2, DCUN1D3, DDB1, DDB2, DDI2, DDR1, DDX20, DDX39B, DDX3X, DDX41, DDX52, DDX6, DEDD, DEK, DENND2B, DENND3, DENND4B, DENR,
DERA, DFFA, DGUOK, DHCR24, DHCR7, DHPS, DHX29, DHX33, DHX34, DHX36, DHX8, DKK1, DNAJA1, DNAJA3, DNAJB1, DNAJB6, DNAJC11, DNAJC2, DNAJC27, DNAJC3, DNASE2, DNM2, DNMBP, DNPEP, DOCK10,
DOCK9, DPH1, DPH5, DSC3, DSP, DTNBP1, DUS1L, DUS2, DVL1, DYNLL1, E2F2, ECPAS, ECT2, EDARADD, EDC3, EDC4, EEF1A1, EEF1D, EEF2, EEIG2, EFNA1, EGR1, EHD2, EHMT2, EIF1AD,
EIF2AK2, EIF2B4, EIF2D, EIF3A, EIF4A1, EIF4A2, EIF4A3, EIF4B, EIF4E2, EIF4G2, EIF5, EIF5AL1, ELF3, ELFN2, ELL, ELMOD3, ELOC, ELOVL1, ELOVL5, ELP6, EMC1, EMC6, EMG1, ENO1, ENSG00000111780,
ENSG00000241489, ENSG00000250644, ENSG00000251357, ENSG00000283149, ENSG00000285304, ENTREP3, EP300, EPC1, EPHA2, EPHB4, EPN1, EPN3, EPOR, EPS15, EPS8, EPS8L2, ERAL1, ERGIC3, ETFA, EXO1, EXOSC6, EXOSC8, EXOSC9, EXTL3, EZH1,
EZR, FADS1, FADS2, FAM107B, FAM111A, FAM120A, FAM168B, FAM193A, FAM199X, FAM20C, FAM222B, FANCF, FARSA, FASN, FAT2, FBL, FBXL16, FBXL18, FBXO5, FCF1, FDFT1, FDXACB1, FIGN, FIZ1, FKBP4,
FLT1, FMNL2, FN1, FNBP1L, FNDC3B, FNTA, FOSL2, FOXK1, FOXN2, FOXN3, FOXP1, FOXP2, FOXP4, FOXRED1, FRAS1, FREM3, FSCN1, FTL, FTSJ1, FURIN, FXR1, G3BP1, G3BP2, GADD45GIP1, GANAB,
GAREM2, GARRE1, GAS2L1, GATA3, GATAD1, GBA1, GCN1, GDE1, GDF11, GDI1, GFPT1, GGA3, GINM1, GJC1, GLG1, GMEB1, GMFB, GNA13, GNAI2, GNAI3, GNB1, GNB2, GNB4, GNG7, GNL3,
GOLGA2, GOLT1B, GPAA1, GPAT4, GPATCH11, GPATCH2L, GPATCH8, GPR156, GPR176, GPRC5C, GRB2, GREM1, GRHPR, GRN, GRPEL1, GRPEL2, GRWD1, GSE1, GTF2H3, GTF2H5, GTF3C1, GTF3C2, GTF3C4, GTPBP1, GUSB,
GXYLT1, GZF1, HAS3, HAT1, HBP1, HCN3, HDAC10, HDAC7, HDGF, HELB, HELZ, HELZ2, HEPHL1, HERC1, HERC6, HEY1, HGF, HGS, HHATL, HIC1, HINT1, HINT3, HIST1H3B, HIST2H2AA3, HIST2H2AA4,
HLA-A, HLA-B, HLCS, HM13, HMGA1, HMGXB3, HMOX2, HNF1B, HNRNPA2B1, HNRNPC, HNRNPK, HNRNPL, HNRNPM, HNRNPU, HNRNPUL1, HOXA9, HOXB9, HPRT1, HSD11B2, HSP90AA1, HSP90B1, HSPA5, HSPA9, HSPG2, HTATSF1,
ID4, IER3IP1, IFFO2, IFIT5, IFNLR1, IGF1R, IGF2BP3, IGHMBP2, IL17RD, IL20, IL6ST, ILF3, ILKAP, IMP4, IMPDH1, IMPG2, INHBA, INO80D, INPP5A, INTS1, IP6K2, IPO5, IPPK, IQGAP1, IQSEC2,
IRAK1, IRF3, IRF9, ISCA1, ISCU, ISG20L2, ISL1, ISOC2, ITGA2, ITGA3, ITGB4, ITPK1, ITPR3, ITPRID2, ITPRIP, JADE2, JAG2, JCAD, JKAMP, JMJD1C, JMJD6, JRK, JUN, JUNB, JUP,
KANK2, KARS1, KAT2A, KAT6B, KAT7, KBTBD8, KCNF1, KCNK1, KCNMB3, KDELR2, KDM5B, KDM5C, KDM6B, KHDC4, KHNYN, KIF13A, KIF1C, KIF3B, KIFBP, KIFC1, KIRREL1, KLF11, KLHDC4, KLHL15, KLHL20,
KLHL21, KLHL22, KLHL25, KLHL33, KLHL36, KMT2B, KMT2E, KPNA2, KPNA5, KPNA6, KSR1, KYAT1, LAMA2, LAPTM4A, LARGE1, LARGE2, LARP6, LBHD1, LCMT1, LEMD2, LETMD1, LGALS3BP, LIMK1, LINC02693, LMNA,
LNPEP, LOC112694756, LOC128125816, LOC128125822, LPAR6, LPIN1, LPL, LRRC47, LRRC57, LRRC58, LRRC59, LRRC8A, LRRC8D, LSM3, LSM8, LSR, LTBP4, LTN1, LTV1, LYST, M6PR, MAD2L1BP, MADD, MAF1, MAFF,
MAIP1, MAK16, MAN1A1, MAN2B1, MANBAL, MAP3K2, MAP4, MAP4K5, MAPK1, MAPK3, MAPKAPK2, MAPKAPK5, MAPRE3, MARCHF9, MARF1, MARK2, MAST3, MAT2A, MATCAP2, MAU2, MAZ, MBD1, MBD3, MBD6, MBNL2,
MBNL3, MBTD1, MBTPS1, MCAM, MCL1, MCM5, MCM7, MDC1, MDFI, MDH1, MECP2, MED1, MED12, MED19, MED20, MED24, MED25, MED28, MED4, MEF2A, MEF2C, MEGF8, MEMO1, MEN1, MEPCE,
MET, METTL16, MEX3C, MGRN1, MICAL3, MID1IP1, MIDEAS, MINK1, MKLN1, MKRN1, MLF2, MLH3, MLX, MMD, MMP14, MPPE1, MRPL27, MRPL44, MRPL49, MRPS2, MRPS30, MRPS5, MSANTD7, MSN, MST1R,
MT-ATP6, MTF1, MTHFD1, MTMR1, MTMR12, MTMR6, MTMR8, MTOR, MTRR, MTX3, MUC5B, MYD88, MYH9, MYLIP, MYNN, MYO18A, MYO18B, MYO1D, MYO3A, MYO5A, MYSM1, NAA10, NAA40, NAA50, NAB2,
NABP2, NACC2, NALF2, NAP1L1, NAP1L4, NAPB, NAV1, NCAPG, NCAPH, NCOA2, NCOA5, NCOR1, NCOR2, NDFIP2, NDUFA9, NDUFB9, NDUFS1, NDUFS2, NDUFV1, NDUFV3, NECTIN1, NES, NEURL1B, NEURL4, NF2,
NFATC1, NFATC3, NFE2L1, NFIB, NFIC, NFKB1, NFKBIB, NFYA, NGRN, NHSL3, NIBAN2, NIFK, NIN, NIPAL1, NMT1, NOCT, NOP10, NOP9, NPM3, NR3C1, NRARP, NRAS, NRBP1, NRDE2, NRIP3,
NRM, NRP1, NSD3, NSF, NSMF, NT5C2, NT5E, NTHL1, NTN1, NTRK2, NUCB1, NUCB2, NUCKS1, NUCLEOLIN, NUDT5, NUFIP2, NUP153, NUP155, NUP188, NUP205, NUP214, NUP58, NUP62, NUP85, OGDH,
OGT, OLA1, OR1L3, OSBP, OSBPL9, OTOGL, OTUD4, OTUD5, OTUD7B, OXR1, P2RX4, P2RY6, P3H3, P4HB, PA2G4, PABPC3, PABPC4, PACSIN2, PAIP2B, PAK1IP1, PALS1, PARP1, PATL1, PAXIP1, PBX1,
PBX2, PCBP1, PCDH9, PCDHB2, PCNX3, PCNX4, PDCD6IP, PDE12, PDE4D, PDE7B, PDLIM3, PDS5A, PDXDC1, PDZD8, PER1, PERP, PEX13, PEX26, PEX5, PFKFB2, PHF1, PHF12, PHF2, PHF24, PHLDB1,
PHLDB2, PI4KB, PIAS4, PIEZO1, PIGF, PIGO, PIGU, PIP4K2B, PIP4P1, PIP5K1C, PKN2, PKP2, PLCD3, PLCE1, PLCG1, PLCL2, PLEK, PLEK2, PLEKHF2, PLEKHG3, PLPP6, PMAIP1, PMPCB, PNKD, PNMA1,
PNN, PNP, PNPLA2, PNPLA6, PNRC1, PODXL, POFUT1, POLB, POLDIP2, POLL, POLR2C, POLR2G, POLR3A, POM121, POMGNT1, POP1, PPARD, PPFIA3, PPHLN1, PPIE, PPM1A, PPP1CA, PPP1R12A, PPP1R15A, PPP2CB,
PPP2R2A, PPP2R5D, PPP4R2, PPT1, PRDM2, PRDX1, PRDX4, PREPL, PRIM2, PRKAR1A, PRKAR2A, PRKD2, PRMT5, PRNP, PRPF19, PRPF3, PRPF38A, PRPF4, PRR12, PRR3, PRRC1, PRX, PSIP1, PSMA3, PSMB6,
PSMC3, PSMC4, PSMD11, PSMD5, PSMD6, PSMD7, PSME3, PSME3IP1, PSMF1, PTBP1, PTDSS1, PTK7, PTOV1, PTPA, PTPN1, PTPN14, PTPRA, PTPRS, PWWP2A, PYGB, PYGL, RAB11A, RAB12, RAB24, RAB3B,
RAB3D, RAB3IP, RAB5B, RAB7A, RABGAP1, RABGEF1, RAC1, RACGAP1, RAD21, RAD23B, RAD54B, RAE1, RALBP1, RAN, RAP1A, RAP1GAP2, RAP2B, RAPGEF1, RARA, RASA3, RASSF3, RAVER1, RB1, RBAK, RBCK1,
RBM10, RBM12, RBM12B, RBM15B, RBM26, RBM33, RBM4, RBM42, RBM47, RBM48, RBM8A, RBPJ, RBPMS, RCOR1, RDH10, REEP3, REV3L, REXO1, RFX5, RFX7, RHEB, RHEBL1, RHOF, RHOG, RHPN2,
RIC8A, RIPOR1, RMDN3, RMI2, RMND5A, RMP64, RNASEH2A, RNASEH2C, RNASEK, RNF128, RNF130, RNF135, RNF146, RNF187, RNF2, RNF213, RNF215, RNF217, RNF220, RNF26, RNF31, RNF34, RNF40, RNPEP, RPA1,
RPA2, RPA3, RPAIN, RPAP2, RPL13A, RPL18, RPL23, RPL28, RPL3, RPL4, RPL8, RPN1, RPN2, RPRD2, RPS14, RPS16, RPS19, RPS23, RPS6KB2, RPS7, RREB1, RRP7A, RSBN1L, RTN3, RTN4,
RUNX1, RUNX2, RUSC1, RUVBL1, RXFP1, RXRB, S100A9, SACK1H, SAMD4B, SAP18, SAR1B, SBF1, SCAF11, SCAMP2, SCARB1, SCARB2, SCD, SCO1, SCRN1, SCYL1, SDC1, SDC3, SDF2L1, SDHA, SEC22C,
SEC24B, SEC24C, SEC24D, SECISBP2L, SELENOF, SELENOI, SELENOT, SEMA4D, SENP1, SEPHS2, SEPTIN2, SEPTIN9, SERINC3, SERP1, SERTAD2, SERTAD3, SESN3, SETD1A, SETD2, SF1, SF3B4, SFMBT1, SFPQ, SFT2D2, SFXN1,
SGSH, SGSM2, SGTA, SH3BGRL3, SH3PXD2B, SHISA5, SHOC2, SIDT2, SIPA1L1, SIX4, SKIL, SLC10A7, SLC11A2, SLC16A10, SLC19A2, SLC25A23, SLC25A28, SLC25A3, SLC25A40, SLC29A2, SLC30A5, SLC30A6, SLC35B2, SLC35B3, SLC35E1,
SLC35F6, SLC37A3, SLC38A2, SLC39A1, SLC45A3, SLC45A4, SLC4A2, SLC60A2, SLC61A1, SLC71A1, SLC7A1, SLC9A1, SLFN5, SLTM, SLX4IP, SMARCB1, SMARCC2, SMARCD1, SMC1A, SMG9, SMIM8, SMPD1, SMPD4, SNAPC2, SNF8,
SNRNP200, SNRNP48, SNRPC, SNRPG, SNTB2, SNX10, SNX18, SNX33, SOCS7, SOX12, SOX4, SP3, SPATA13, SPATA33, SPECC1L, SPEG, SPEN, SPHK1, SPIN1, SPINDOC, SPNS1, SPPL2A, SPPL2B, SPRED2, SPRY2,
SPRY4, SPRYD7, SPTB, SQSTM1, SRCAP, SREK1, SRI, SRP19, SRP72, SRRM2, SRSF1, SRSF10, SSR1, SSU72, ST3GAL1, ST3GAL2, STAMBPL1, STARD7, STAT1, STEAP3, STIL, STIM1, STIP1, STK10, STK24,
STK4, STOM, SUCO, SUN2, SUPT7L, SV2A, SYS1, SYT12, SYT4, SYVN1, TACO1, TAF1, TAF5L, TAF7, TAF9B, TANC2, TAOK2, TAOK3, TAP1, TAPBP, TARDBP, TAX1BP1, TBC1D10B, TBC1D20, TBC1D24,
TBC1D30, TBL2, TCF19, TCF20, TCF7L2, TEAD1, TET1, TET3, TFAP2A, TFRC, TGFBR3, TGOLN2, THOC3, THSD4, THUMPD3, TICRR, TIGAR, TIMELESS, TIMM23, TIMM50, TIMP2, TIPARP, TJAP1, TJP1, TKT,
TLN1, TM7SF2, TMCO1, TMED10, TMED2, TMED4, TMED5, TMEM123, TMEM147, TMEM222, TMEM225, TMEM245, TMEM254, TMEM258, TMEM33, TMEM63A, TMEM64, TMEM65, TMEM87A, TMEM9B, TMOD2, TMOD3, TMX2, TNC, TNFAIP2,
TNFRSF12A, TNFRSF18, TNK2, TNKS, TNKS2, TNPO2, TNRC18, TNRC6A, TOM1L1, TOMM40, TOMM5, TOP1, TOR1AIP2, TOR2A, TOX4, TP53BP2, TP53INP2, TPBG, TPCN1, TPX2, TRA2A, TRA2B, TRABD, TRAF3IP3, TRAK2,
TRAM2, TRAP1, TRAPPC9, TRIB1, TRIB3, TRIM2, TRIM24, TRIM26, TRIM32, TRIM6, TRIP6, TRPM4, TRPS1, TSC22D3, TSC22D4, TSHZ1, TSLIG2, TSPAN14, TTC17, TTC19, TTC28, TTC39B, TTC7B, TTLL12, TUBGCP4,
TUFM, TULP4, TXNDC5, TYK2, TYRO3, UAP1, UBA5, UBA52, UBALD1, UBALD2, UBAP2L, UBE2H, UBE2M, UBE2O, UBE2R2, UBE2T, UBE3B, UBE3C, UBE4B, UBFD1, UBN1, UBN2, UBQLN2, UBTF, UBXN2A,
UCK2, UFL1, UGT8, ULBP3, ULK2, UNC13A, UNG, UQCRB, UQCRC1, USP1, USP19, USP21, USP22, USP3, USP31, USP34, USP38, USP42, USP43, USP46, USP47, UTP14A, UVRAG, VAMP2, VAMP8,
VCF1, VCP, VCPIP1, VGLL4, VMP1, VPS26B, VPS26C, VPS28, VRK3, VRTN, VWA5B2, WAC, WARS2, WASF2, WDFY1, WDHD1, WDR12, WDR33, WDR55, WDR70, WDR81, WDR82, WIZ, WRAP53, WTAP,
WTIP, WWC1, XPO1, XPO5, XRCC1, XRCC3, XRCC6, YARS1, YBX3, YDJC, YES1, YOD1, YTHDF1, ZBED4, ZBTB10, ZBTB20, ZBTB21, ZBTB39, ZBTB40, ZBTB44, ZBTB7B, ZC3H13, ZC3H7B, ZCCHC2, ZCCHC24,
ZDHHC12, ZDHHC20, ZDHHC5, ZDHHC6, ZDHHC9, ZFC3H1, ZFP64, ZFPM1, ZFX, ZIC2, ZKSCAN1, ZKSCAN2, ZKSCAN5, ZMAT2, ZMYM2, ZMYM6, ZNF12, ZNF121, ZNF195, ZNF217, ZNF23, ZNF267, ZNF275, ZNF3, ZNF329,
ZNF365, ZNF367, ZNF410, ZNF426, ZNF431, ZNF451, ZNF460, ZNF470, ZNF512B, ZNF532, ZNF543, ZNF544, ZNF592, ZNF608, ZNF609, ZNF615, ZNF621, ZNF629, ZNF646, ZNF664, ZNF675, ZNF677, ZNF697, ZNF704, ZNF764,
ZNHIT3, ZRANB1, ZSCAN29, ZSCAN32

Targets supported by PAR-CLIP, RNA-Seq (150):
ACOT8, ADAR, AFF1, AGO2, AGRN, AHNAK2, AIF1L, AMFR, ANKRD40, APEX1, ARF3, ARK2N, ATG4D, ATP6V1H, BCAS4, BORCS8, CANX, CCN2, CCNG1, CCT2, CD2AP, CDH24, CHORDC1, CLDN4, CNN2,
COL18A1, CREM, CSRNP1, CTDSP2, CTSL, DAP3, DNAAF3, DRG1, EFR3A, EMC3, EPAS1, EPPK1, EXOC6B, G6PD, H1-2, H2BC21, H3-3B, HSDL2, HSPB8, IBA57, IGF2BP2, IGSF8, IKZF5, IQSEC1, ITGB5,
KDM7A, KIF3A, KRT8, LAMB3, LASP1, LIF, LITAF, LLGL2, LONP2, LPCAT1, MDN1, MEAF6, MGST1, MICALL1, MIDN, MOSMO, MPV17L2, MRPS7, MSANTD4, MTPN, MTUS1, NAA15, NBEAL2, NDRG1, NDST1,
NECTIN2, NEXN, OXA1L, PAICS, PAQR3, PFKL, PHLDA2, PIGM, PLEKHH1, PLEKHJ1, POMK, PON2, PPA1, PPDPF, PRPSAP1, PSMA7, PTCH1, RAP2A, RBMXL1, RCAN3, RDX, RELT, RHBDF1, RHOB, RRP8,
RUFY3, SACK1A, SAYSD1, SDHC, SEC22A, SENP3, SET, SFN, SGPL1, SIK1, SLC18B1, SLC35A2, SLC35A3, SLC35C1, SLC43A2, SLC46A1, SLC46A3, SLC5A3, SLC6A6, SMYD5, SNRNP27, SNX11, SPINT1, SRP14, ST14,
STK11, STK35, TDG, TMBIM6, TMC7, TMED3, TMED7, TMEM170A, TMEM184A, TPPP, TRIM23, TSEN54, TTC38, UNKL, USF3, VAT1, VCL, WDCP, ZFP36, ZNF106, ZNF24, ZNF385A, ZNF778, ZNHIT6, ZYX

Targets supported by PAR-CLIP, RNA-Seq, qCLASH (1):
- STRAP (serine/threonine kinase receptor associated protein)

Targets supported by PAR-CLIP, Western Blot (2):
- AKT1 (AKT serine/threonine kinase 1)
- PLAU (plasminogen activator, urokinase)

Targets supported by PAR-CLIP, qCLASH (10):
ITGAV, HDAC1, DOCK1, NEK9, UBR4, GLUD1, H3-5, PRKACA, HAPSTR1, PALM2AKAP2

Targets supported by RNA-Seq (595):
STX1A, GYG1, NR4A3, MAPK4, EDN2, DDX31, RRAS, IGFBP6, PINK1, ERP44, CCDC85C, PLA2G12A, MAFG, KCTD20, DHRS1, GSR, SUSD6, TRAFD1, MLYCD, ZUP1, B4GALT3, ZNRD2, BICD2, SDR39U1, SDC4,
FDX1, FASTKD1, FXYD5, ONECUT2, CSF2RA, MYO15B, HTRA3, VSIG10, PGLS, MATN3, MMP24, APBA3, SLC31A2, TMEM256, WASH6P, RARRES2, POLR2L, TNNC1, PPM1H, NUDT16L1, LGI3, COA6, TBXA2R, H2AC6, SMAD1,
DUSP2, KRT80, EXOSC7, RGL3, SOX18, RHOD, BYSL, PTGR1, BSCL2, MSX1, PRR5L, ANXA8, NCS1, PSEN2, LIMA1, GYG2, GDPD5, MSLN, PNMT, PPARGC1A, MFSD12, SYNRG, MGLL, RAB5IF, MESD,
ESCO2, ALPP, DNAL1, AVPR2, GTF2H2, SLC6A8, CMTM7, MIOS, WRAP73, PTP4A1, UPF3B, SLC16A4, POLR1F, TACC1, MRO, TPMT, CBX1, NDRG2, TMEM120A, FBXO17, CITED4, AVPI1, ANO10, RMC1, RBPMS2,
HPD, EOLA2, ENTPD7, SCO2, MMGT1, ZFAND2B, GSDME, CLDN9, DUSP1, DMPK, TMEM184C, HBEGF, USP18, RTL10, CHML, CAVIN4, H2BC12, MOB3A, STIMATE, ABHD8, GALE, PTDSS2, TRABD2A, ZPR1, SYNGR1,
HGSNAT, MRPL13, FBLN2, PIM3, KCNK3, SLC38A3, LSM10, RBFA, RNPEPL1, PTPN18, PLS1, MYL9, TRAPPC1, SRGN, ST3GAL4, BOLA2, TIPE3, VAV2, GTF2H2C, SFXN4, CSDC2, PLEKHB2, MGST2, PSKH1, CYSRT1,
S100P, ATP6V0A4, ADSS1, NOG, SLC52A2, UPK3B, ACER3, PPP1R21, PPP1R9A, MCCC2, EPGN, LDLRAP1, MYL6, IL18, EPB41L5, ADAT2, PLEKHM1, DHRS7, RILPL1, SPACDR, KLHDC8B, NQO2, THBD, COL2A1, NAGPA,
RIMBP3, LAMC3, L1CAM, SP140L, MROH6, UBE2F, GIT2, STIMATE-MUSTN1, MT-ND1, ORMDL3, TBC1D19, UMAD1, TOGARAM2, STK32C, AURKAIP1, TBK1, CD276, ATG2A, AQP3, ADARB1, OSBP2, FADS3, TSPAN1, ENO2, EHD1,
TNFAIP3, MRPS12, FBLIM1, PCBD1, PPP1R11, TNNT2, PLAAT3, ZNF736, RAET1G, TEAD4, KLHL2, RIOK3, AK6, CEBPA, FABP3, MARK1, H2AC19, KLF13, HOXA5, H2BC8, DHX37, GLA, ZDHHC17, CCN1, NMD3,
PRKCZ, TBC1D7, MYLK3, ALOX5AP, C4BPB, CRABP2, WFS1, RAB15, FA2H, LSM1, TSC22D1, OSTF1, SELENOO, MORN2, WNT11, H2AC8, CYB5R4, INHA, DMBX1, GATD1, PGBD1, LIMS2, DHX32, DEF8, TTC7A,
P4HA1, ACAA1, CSRP1, SLC12A6, ADAMTSL5, TUB, AGTRAP, C11orf98, PIERCE1, SLC3A2, ZNF346, RNF121, ZNF358, C11orf86, PBXIP1, CACNA2D3, PROCR, KCNQ1, ZNF587B, C22orf39, B3GALNT2, PDK2, VSIR, THAP12, SLC27A4,
TRIM5, ANXA2, FSCN2, RGCC, GLP2R, SNX25, SEMA7A, TAF1A, NPY4R, H3C10, PLCD4, NDUFA3, OSBPL7, SLC6A19, COPB2, MTCH1, RAB35, KRT13, PIK3C3, KRT18, POP4, YIPF1, MITF, VANGL1, PRMT1,
COPS9, ERLIN2, OLFM1, HBA1, RASGRP2, NEK6, PKDCC, RNF19A, CDC14B, USP36, ZNF774, TMEM138, OLR1, ACTG2, BIRC3, SNAP23, VTN, SNAP25, BRMS1, TUSC2, RFXANK, INTU, MRPS17, TXN2, DTX3L,
ARHGAP23, INHBB, PEAR1, L3MBTL2, SMPD2, SPR, RGS20, CDIP1, GNA12, UPP1, PRDM11, TGFA, GPT, CS, KLHL13, RNF166, SPOP, EFHD2, KIAA1614, RAP1GAP, PCSK6, PABIR3, NFIL3, TXN, GAL,
SAMD10, NOPCHAP1, ANXA8L1, H2BC15, H4C14, DHRSX, EVA1C, SNTA1, MGAT4B, GPN2, PLEKHA2, NAV2, OGG1, MYO1E, CBFA2T3, TLNRD1, SLC12A7, APH1B, KRT17, OTUD7A, ELOVL3, CBX5, AKR1C1, FGFBP3, AKR1C2,
ANXA3, CAPN5, DUSP18, TJP2, HARS2, PDLIM2, FAHD2B, PSCA, UXS1, CYP26B1, ENTPD6, FBXO2, GPAT3, TMUB2, MTR, ZNF480, DGCR2, TMEM106A, TPCN2, GRAMD1B, PEX11A, TRIM37, FKTN, NECAP2, POLR2E,
GPRIN2, MAPKAPK3, ARRDC2, TXNDC12, DES, PPP2R2C, CERK, ZNF445, FOXN1, KCNJ18, MKNK1, RPUSD4, GALNT6, INPP5J, DROSHA, LYPD3, ERP29, EFR3B, TMBIM1, TRMU, ARHGAP30, ZNF600, ATP6V1A, CKMT1A, RBP4,
NCCRP1, RABIF, TAGLN2, OSBPL2, DIPK1A, PRKAA2, ADAMTSL4, GP1BB, FBXO6, R3HCC1L, CEMIP, FOXF1, SHQ1, AIFM2, RGS19, ANO2, NOTCH3, CSNK1E, CD151, WNT7B, EDEM3, TBX1, CRB1, FGFR1, ZFYVE9,
CCN5, NPY4R2, NRG1, PSMD2, S100A10, ALX1, NICN1, CALY, PPM1K, KLRC3, ASB1, UQCC3, TRAF5, ATAD3B, MPP3, MTARC1, H2AC13, NEK1, HPCAL1, PPME1, CYB5R1, MYBPHL, SLC8B1, RAB7B, APPL2,
GNPNAT1, AMPD3, SPP1, GPR153, GBX2, CTU1, ADI1, KRT7, SNAPC4, TIMM9, SMIM14, H2BC5, QTRT2, AGFG2, OPTN, ZNF599, TLCD5, TMEM52, TUBB2A, MATN2, CCDC120, LRRC37A, PEX19, LGALS3, SLC25A4,
ABHD4, FAM131C, SLC25A20, SULT1A3, MRPL14, POPDC3, NPR3, LMF1, CMTM3, SLC38A7, PISD, ARHGEF11, FOXC2, HYPK, USB1, SKP1, SLC25A11, WRN, RAB18, GLCCI1, TUBGCP2, MVP, RAB42, BIN1, MBP,
LY6D, TUFT1, NCOA7, MRI1, EBPL, CASP6, ABCG2, H3C8, SORBS1, NINL, NHERF2, SYNPO, RPS6KA4, ATP1B3, GLIPR1, CLIC3, ZNF488, FOS, ADM, TMEM150A, GPD1, ANGPTL4, OSGIN1, CHRD, STOX2,
SRXN1, GATA2, CUL4A, SLC25A38, FAM177A1, DUSP16, LDLRAD3, FBXO21, HOXA10, SLC26A11, NOP2, OPN3, ADGRE2, NKD2, C1orf122, ECM1, LMBRD1, TRIM3, SPICE1, TENT5C, H2BC11, STK40, GMPR, DDHD2, CXXC5,
GJB3, ACTG1, TRIO, GPR157, ATF3, CTDSPL, SLCO4A1, FGFR3, ADAMTS1, MRPS24, CEPT1, CRIP1, TNS4, MPC1, N4BP3, TBC1D13, ITPR1, GALNT2, H4C8, PAQR5

Targets supported by RNA-Seq, qCLASH (2):
SBDS, STX2

Targets supported by Western Blot (3):
- CCNE1 (cyclin E1)
- MMP2 (matrix metallopeptidase 2)
- MMP9 (matrix metallopeptidase 9)

Targets supported by qCLASH (15):
SRP68, PFKFB3, MYB, HADHA, ABCC4, LSM4, TNFRSF11A, MT-CO2, USP11, PCSK9, ANKRD17, SDE2, ATP5F1E, H1-0, GMDS

Targets supported by qPCR (3):
IGFBP5, COL5A1, TGFB1

microRNA: hsa-miR-128-3p
